# cyp39a1

Organism: Homo sapiens
Source: Harmonizome dataset GeneRIF Biological Term Annotations
Set type: biological term
Association: gene-biological term associations from literature-supported statements describing functions of genes
Measurement: association by literature curation

cytochrome P450, family 39, subfamily A, polypeptide 1. This gene encodes a member of the cytochrome P450 superfamily of enzymes. The cytochrome P450 proteins are monooxygenases which catalyze many reactions involved in drug metabolism and synthesis of cholesterol, steroids and other lipids. This endoplasmic reticulum protein is involved in the conversion of cholesterol to bile acids. Its substrates include the oxysterols 25-hydroxycholesterol, 27-hydroxycholesterol and 24-hydroxycholesterol. Alternate splicing results in multiple transcript variants. [provided by RefSeq, Jul 2013] (NCBI Entrez Gene Database, 51302)

Genes (2):
- CYP39A1 (cytochrome P450 family 39 subfamily A member 1)
- GSTA1 (glutathione S-transferase alpha 1)
